# cellular response to UV-C

Organism: Rattus norvegicus
Source: Gene Ontology annotations
Aspect: biological process
Evidence codes: IEP expression pattern; ISO sequence orthology

Any process that results in a change in state or activity of a cell (in terms of movement, secretion, enzyme production, gene expression, etc.) as a result of a UV-C radiation stimulus. UV-C radiation (UV-C light) spans the wavelengths 100 to 280 nm.

Genes annotated directly (1):
- Mdm2 (MDM2 proto-oncogene): involved in, IEP PMID:14558917

Genes annotated directly: acts upstream of or within, ISO (5):
Ei24, Pierce1, Polh, Poli, Tp53

Identifier: GO:0071494
Synonyms: cellular response to germicidal ultraviolet light stimulus; cellular response to germicidal ultraviolet radiation stimulus; cellular response to shortwave ultraviolet light stimulus; cellular response to shortwave ultraviolet radiation stimulus; cellular response to UV-C light stimulus; cellular response to UV-C radiation stimulus
Parent terms: is a response to UV-C; is a cellular response to UV
